# WAY-346644

Organism: Homo sapiens
Source: Probes & Drugs

Targets (6):
- HPGD (15-hydroxyprostaglandin dehydrogenase): biochemical pActivity 5.0
- NOTUM (notum, palmitoleoyl-protein carboxylesterase): cellular pActivity 5.41
- GAA (alpha glucosidase): biochemical pActivity 4.5
- HSD17B10 (hydroxysteroid 17-beta dehydrogenase 10): biochemical pActivity 4.55
- ALDH1A1 (aldehyde dehydrogenase 1 family member A1): biochemical pActivity 4.55
- KDM4E (lysine demethylase 4E): biochemical pActivity 4.45
